Organism: Homo sapiens
Source: Enrichr library Rare Diseases GeneRIF ARCHS4 Predictions
Set type: genes associated with a disease
Resource: https://www.ncbi.nlm.nih.gov/gene/about-generif

Genes (200):
PPP3R1, SYNGR1, SEPTIN5, ATP6V0A1, NPTX1, KLC2, DIRAS1, ASPNAT, AGAP3, NDRG2, KCNS1, DCTN1, SLC17A7, SLC6A7, CHN1, CLSTN3, RP5-1187M17.10, IQSEC3, SYP, PPFIA3, CLIP3, PLEKHM2, BRSK1, RAB3A, DLG4,
GAS7, NFASC, CADM3, LYNX1, GABRA1, GPRC5B, MAPK8IP2, SEPTIN4, ABCA2, KCNJ4, KCNQ2, CARNS1, DOCK3, PKD1, STX1B, PPP2R5B, MAP1A, GNAO1, GDI1, APLP1, RIMS3, KCNA2, IDS, SYT1, CASKIN1,
YWHAG, NAPB, TMEM151B, NGEF, CAMK2B, DNAJC6, PHF24, CHD5, PHYHIP, TOLLIP, SLC1A2, PI4KA, NCDN, ADAM11, LGI3, SYN2, TPPP, SNCB, KCNH3, IQSEC2, TMEM59L, DDN, AK5, CALM1, CAMTA2,
VAMP2, SNPH, FAIM2, STX1A, CA11, DNM1, OLFM1, DLGAP1, KIAA0513, CTIF, DBNDD2, KCNJ9, RAPGEF4, B3GAT1, JPH3, FAM163B, IGSF8, CCK, CALM3, GABBR1, KIF1A, KCNT1, SERPINI1, PPFIA4, RASGRF1,
NRXN2, PPP2R2C, SLC8A2, PSD, GABRD, UNC5A, MAP3K10, EPB41L1, TUBB4A, PACSIN1, SNAP25, ATP2B2, PNMA8B, SLC12A5, CAMK2A, SYT7, CAMK2N1, LMTK3, PTGDS, GRIN1, SLC22A17, SPRYD3, RAP1GAP, TMEM151A, ADGRB2,
CHRM1, RPH3A, UNC13A, NCS1, TEF, SULT4A1, CPLX1, KCNC1, RAB6B, GABARAPL1, SPTAN1, MBP, SLC6A17, ATP2B3, LMTK1, PLEKHB1, KCNC3, WBP2, ACAP3, SCN2B, RUNDC3A, NRGN, PIP5K1C, MTURN, ZER1,
APBB1, ADORA1, PCDHGC5, MAPK8IP3, SNAP91, ABR, ATN1, PEX5L, PRKAR1B, SIRPA, SPTBN4, HCN2, FBXL16, STXBP1, DIRAS2, PAQR6, ATP1A3, SCN1B, TOM1L2, DNAJB2, HPCAL4, AGAP2, CEND1, SCAMP5, FBXO41,
YWHAH, SV2B, KIF5A, MAPK8IP1, BSN, NPTXR, ZNF365, PDZD4, NDRG4, CDK5R2, CPLX2, THRA, SLC25A23, CABP1, SRCIN1, PRKCE, MAPRE3, SYN1, CAMKK2, DGKZ, CNTNAP1, ITPK1, CPNE6, VSNL1, CRTC1

Gene set: Dystonia 1
